# cisapride

Organism: Homo sapiens
Source: DSigDB
Evidence: text mining of abstracts

Genes named with it (1):
- HTR4 (5-hydroxytryptamine receptor 4): PMID 24871995, 24871995, 24632771, 23511063, 23511063, 24013027
